Organism: Canis lupus familiaris
Source: Gene Ontology annotations
Aspect: biological process
Evidence codes: IBA biological aspect of ancestor; IEA electronic annotation; ISS sequence or structural similarity

Genes annotated directly (4):
- VASP (vasodilator stimulated phosphoprotein): involved in, IEA; IBA
- ARHGAP35 (Rho GTPase activating protein 35): involved in, ISS; IEA
- DRAXIN: involved in, IEA; IBA
- NRP2 (neuropilin 2): involved in, IEA; IBA

Genes annotated directly: involved in, IBA; IEA (54):
- A0A8I3RV69
- CDK5R1 (cyclin dependent kinase 5 regulatory subunit 1)
- CNTN2 (contactin 2)
- CNTN3 (contactin 3)
- CNTN5 (contactin 5)
- CNTN6 (contactin 6)
- DAG1 (dystroglycan 1)
- DSCAM (DS cell adhesion molecule)
- DSCAML1 (DS cell adhesion molecule like 1)
- EFNA2 (ephrin A2)
- EFNA3 (ephrin A3)
- EFNA4 (ephrin A4)
- EFNB1 (ephrin B1)
- EFNB3 (ephrin B3)
- EPHA10 (EPH receptor A10)
- EPHA4 (EPH receptor A4)
- EPHA5 (EPH receptor A5)
- EPHA7 (EPH receptor A7)
- EPHA8 (EPH receptor A8)
- EPHB2 (EPH receptor B2)
- EPHB3 (EPH receptor B3)
- EPHB6 (EPH receptor B6)
- KALRN (kalirin RhoGEF kinase)
- LAMA1 (laminin subunit alpha 1)
- LAMA2 (laminin subunit alpha 2)
- LAMA3 (laminin subunit alpha 3)
- LAMB2 (laminin subunit beta 2)
- LAMB3 (laminin subunit beta 3)
- LAMB4 (laminin subunit beta 4)
- LAMC1 (laminin subunit gamma 1)
- LAMC2 (laminin subunit gamma 2)
- LAMC3 (laminin subunit gamma 3)
- LOC119881742 (receptor-type tyrosine-protein phosphatase F-like)
- MYCBP2 (MYC binding protein 2)
- MYOT (myotilin)
- NTN4 (netrin 4)
- PTPRO (protein tyrosine phosphatase receptor type O)
- SEMA3B (semaphorin 3B)
- SEMA3C (semaphorin 3C)
- SEMA3D (semaphorin 3D)
- SEMA3E (semaphorin 3E)
- SEMA3F (semaphorin 3F)
- SEMA3G (semaphorin 3G)
- SEMA4A (semaphorin 4A)
- SEMA4B (semaphorin 4B)
- SEMA4C (semaphorin 4C)
- SEMA5A (semaphorin 5A)
- SEMA5B (semaphorin 5B)
- SEMA6B (semaphorin 6B)
- SEMA6D (semaphorin 6D)
- SEMA7A (semaphorin 7A)
- SLIT1
- SLIT3
- TUBB3 (tubulin beta 3 class III)

Genes annotated directly: involved in, IEA (53):
- SEMA3A (semaphorin 3A)
- MDGA2 (MAM domain containing glycosylphosphatidylinositol anchor 2)
- ENAH (ENAH actin regulator)
- A0A8I3S159
- NOTCH1 (notch receptor 1)
- NRP1 (neuropilin 1)
- SEMA4F (ssemaphorin 4F)
- PALLD (palladin, cytoskeletal associated protein)
- EPHB4 (EPH receptor B4)
- EFNA5 (ephrin A5)
- MDGA1 (MAM domain containing glycosylphosphatidylinositol anchor 1)
- NFASC (neurofascin)
- SLIT2
- SEMA6C (semaphorin 6C)
- LGI1 (leucine rich glioma inactivated 1)
- ARHGEF25 (Rho guanine nucleotide exchange factor 25)
- SDK2 (sidekick cell adhesion molecule 2)
- A0A8I3S197
- WNT5A (Wnt family member 5A)
- SEMA6A (semaphorin 6A)
- NOTCH2 (notch receptor 2)
- A0A8I3RVQ1
- EPHA2 (EPH receptor A2)
- EPHA3 (EPH receptor A3)
- EDN1 (endothelin 1)
- EDNRA (endothelin receptor type A)
- FLRT3 (fibronectin leucine rich transmembrane protein 3)
- BSG (basigin)
- A0A8I3Q597
- UNC5A (unc-5 netrin receptor A)
- EFNA1 (ephrin A1)
- UNC5C (unc-5 netrin receptor C)
- ROBO4
- HMCN1 (hemicentin 1)
- MUSK (muscle associated receptor tyrosine kinase)
- UNC5D (unc-5 netrin receptor D)
- CNTN1 (contactin 1)
- TRIO (trio Rho guanine nucleotide exchange factor)
- LAMB1 (laminin subunit beta 1)
- ROBO1
- OTX2 (orthodenticle homeobox 2)
- EPHA1 (EPH receptor A1)
- CSF1R (colony stimulating factor 1 receptor)
- UNC5B (unc-5 netrin receptor B)
- SPEGNB (SPEG neighbor)
- NPTN (neuroplastin)
- EPHB1 (EPH receptor B1)
- SEMA4G (semaphorin 4G)
- BOC (BOC cell adhesion associated, oncogene regulated)
- EFNB2 (ephrin B2)
- A0A8I3NQL9
- SEMA4D (semaphorin 4D)
- CNTN4 (contactin 4)

Genes annotated directly: involved in, IBA (14):
PTPRH, RIC1, NEO1, PTK7, TENM3, DCC, PPP1R8, PLXNA4, IGFALS, NRCAM, CYFIP2, TENM4, PTPRJ, TENM2

Further genes annotated to more specific terms (15):
PLXNA3 ARK2C GAP43 CHN1 GDNF RAC1 NELL2 FZD3 NTN5 NTN1 LHX1 NFIB ALCAM NTN3 SMO

GO term: axon guidance
The chemotaxis process that directs the migration of an axon growth cone to a specific target site in response to a combination of attractive and repulsive cues.
Identifier: GO:0007411
Synonyms: axon pathfinding
Parent terms: is a neuron projection guidance; part of axonogenesis
Child terms with annotated genes: motor neuron axon guidance (13); axon choice point recognition (2); retinal ganglion cell axon guidance (2); anterior/posterior axon guidance (2); dopaminergic neuron axon guidance (2); serotonergic neuron axon guidance (2); axon extension involved in axon guidance (5); chemoattraction of axon (1); chemorepulsion of axon (2); commissural neuron axon guidance (5); sensory neuron axon guidance (1); sympathetic neuron axon guidance (3)
